Organism: Homo sapiens
Source: Enrichr library Rare Diseases AutoRIF Gene Lists
Set type: genes associated with a disease
Resource: https://amp.pharm.mssm.edu/geneshot/

Genes (23):
- EIF2AK3 (eukaryotic translation initiation factor 2 alpha kinase 3)
- CEL (carboxyl ester lipase)
- NEUROD1 (neuronal differentiation 1)
- HLA-B (major histocompatibility complex, class I, B)
- RFX6 (regulatory factor X6)
- PDX1 (pancreatic and duodenal homeobox 1)
- HEBP1 (heme binding protein 1)
- PAX4 (paired box 4)
- INS (insulin)
- HNF1A (HNF1 homeobox A)
- MMUT (methylmalonyl-CoA mutase)
- IER3IP1 (immediate early response 3 interacting protein 1)
- PTF1A (pancreas associated transcription factor 1a)
- ATF4 (activating transcription factor 4)
- SOX9 (SRY-box transcription factor 9)
- CACNA1D (calcium voltage-gated channel subunit alpha1 D)
- NFE2L2 (NFE2 like bZIP transcription factor 2)
- ABCC8 (ATP binding cassette subfamily C member 8)
- GATA6 (GATA binding protein 6)
- HNF1B (HNF1 homeobox B)
- KCNJ11 (potassium inwardly rectifying channel subfamily J member 11)
- FOXP3 (forkhead box P3)
- SOX17 (SRY-box transcription factor 17)

Set: Pancreatic beta cell agenesis with neonatal diabetes mellitus
